Organism: Mus musculus
Source: MSigDB 2026.2.Mm, Mammalian Phenotype Ontology

Members (72):
- Selp (selectin, platelet)
- Pxdn (peroxidasin)
- Dsg3 (desmoglein 3)
- Prmt3 (protein arginine N-methyltransferase 3)
- Foxn1 (forkhead box N1)
- Ppia (peptidylprolyl isomerase A)
- Traf3ip2 (TRAF3 interacting protein 2)
- Elp1 (elongator complex protein 1)
- Lgr4 (leucine-rich repeat-containing G protein-coupled receptor 4)
- Sh3pxd2b (SH3 and PX domains 2B)
- Dst (dystonin)
- Camp (cathelicidin antimicrobial peptide)
- Fign (fidgetin)
- Hr (Hr, lysine demethylase and nuclear receptor corepressor)
- Defb3 (defensin beta 3)
- Cebpe (CCAAT/enhancer binding protein epsilon)
- Psip1 (PC4 and SFRS1 interacting protein 1)
- Atf2 (activating transcription factor 2)
- Ace2 (angiotensin converting enzyme 2)
- Tmem79 (transmembrane protein 79)
- Kmt2e (lysine (K)-specific methyltransferase 2E)
- Socs1 (suppressor of cytokine signaling 1)
- Cd36 (CD36 molecule)
- Trp73 (transformation related protein 73)
- Fes (Fes proto-oncogene, tyrosine kinase)
- Foxp3 (forkhead box P3)
- Sh3bp2 (SH3-domain binding protein 2)
- Itgb2 (integrin beta 2)
- Ctnnb1 (catenin beta 1)
- Cstb (cystatin B)
- Aire (autoimmune regulator)
- Tgfb1 (transforming growth factor, beta 1)
- Lmna (lamin A)
- Sele (selectin, endothelial cell)
- Prph2 (peripherin 2)
- Awat2 (acyl-CoA wax alcohol acyltransferase 2)
- Adam17 (a disintegrin and metallopeptidase domain 17)
- Ube3b (ubiquitin protein ligase E3B)
- Sparc (secreted acidic cysteine rich glycoprotein)
- Orai1 (ORAI calcium release-activated calcium modulator 1)
- Tdrd7 (tudor domain containing 7)
- Ash1l (ASH1 like histone lysine methyltransferase)
- Ostm1 (osteopetrosis associated transmembrane protein 1)
- Sod1 (superoxide dismutase 1, soluble)
- Kcna1 (potassium voltage-gated channel, shaker-related subfamily, member 1)
- Sptbn4 (spectrin beta, non-erythrocytic 4)
- Nipbl (NIPBL cohesin loading factor)
- Myh9 (myosin, heavy polypeptide 9, non-muscle)
- Sftpc (surfactant associated protein C)
- Plg (plasminogen)
- Nrtn (neurturin)
- Cap2 (cyclase associated actin cytoskeleton regulatory protein 2)
- Rad23b (RAD23 homolog B, nucleotide excision repair protein)
- Syne1 (spectrin repeat containing, nuclear envelope 1)
- Zfp36 (zinc finger protein 36)
- Vps13b (vacuolar protein sorting 13B)
- Snai2 (snail family zinc finger 2)
- Il6st (interleukin 6 signal transducer)
- Eda (ectodysplasin-A)
- Slc33a1 (solute carrier family 33 (acetyl-CoA transporter), member 1)
- Spns2 (SPNS lysolipid transporter 2, sphingosine-1-phosphate)
- Tom1l2 (target of myb1-like 2 (chicken))
- Scd2 (stearoyl-Coenzyme A desaturase 2)
- Inhbb (inhibin beta-B)
- Fasl (Fas ligand)
- Tgfa (transforming growth factor alpha)
- Bmal1 (basic helix-loop-helix ARNT like 1)
- Fas (Fas cell surface death receptor)
- Limk2 (LIM domain kinase 2)
- Chd7 (chromodomain helicase DNA binding protein 7)
- Rock1 (Rho-associated coiled-coil containing protein kinase 1)
- Nfkbiz (nuclear factor of kappa light polypeptide gene enhancer in B cells inhibitor, zeta)

Gene list: MP_EYE_INFLAMMATION
local accumulation of fluid, plasma proteins, and leukocytes in the eye
Exact source: MP:0001851
